Cell type: Myeloid-like cell, Breast
Species: Mus musculus
Database: CellMarker 2.0
Papers: Parity-induced changes to mammary epithelial cells control NKT cell expansion and mammary oncogenesis. Cell reports 2021 (PMID 34879282)
Tissue: Breast
Condition: normal

Marker genes (1):
- Itgax (integrin alpha X): experiment (PMID 34879282)
